microRNA set: Tbp
Species: Mus musculus
Database: miEAA, TransmiR Transcription factors precursor

microRNAs (575):
mmu-let-7c-1, mmu-mir-491, mmu-mir-7023, mmu-mir-322, mmu-mir-804, mmu-mir-6955, mmu-mir-6998, mmu-mir-210, mmu-mir-148a, mmu-mir-6927, mmu-mir-7115, mmu-mir-6953, mmu-mir-6996, mmu-mir-7029, mmu-mir-7030, mmu-mir-7668, mmu-mir-1942, mmu-mir-6899, mmu-mir-16-2, mmu-mir-6937, mmu-mir-19b-1, mmu-mir-3113, mmu-mir-99a, mmu-mir-3473c, mmu-mir-7213,
mmu-mir-5107, mmu-mir-8120, mmu-mir-6921, mmu-mir-18a, mmu-mir-7045, mmu-mir-8111, mmu-mir-7043, mmu-mir-7054, mmu-mir-3084-2, mmu-mir-207, mmu-mir-149, mmu-mir-7000, mmu-mir-7068, mmu-mir-7666, mmu-mir-3102, mmu-mir-6910, mmu-mir-6935, mmu-mir-302a, mmu-mir-3620, mmu-mir-3061, mmu-mir-7014, mmu-mir-1892, mmu-mir-7647, mmu-mir-12180, mmu-mir-6930,
mmu-mir-152, mmu-mir-7236, mmu-mir-1902, mmu-mir-219a-1, mmu-mir-6932, mmu-mir-7035, mmu-mir-3069, mmu-mir-7665, mmu-mir-1956, mmu-mir-5129, mmu-mir-6987, mmu-mir-7074, mmu-mir-191, mmu-mir-6941, mmu-mir-5116, mmu-mir-3960, mmu-mir-6967-2, mmu-mir-6981, mmu-mir-3109, mmu-mir-3473d, mmu-mir-199a-1, mmu-mir-1271, mmu-mir-7663, mmu-mir-7661, mmu-mir-1982,
mmu-mir-7020, mmu-mir-7037, mmu-mir-6963, mmu-mir-7075, mmu-mir-7669, mmu-mir-1903, mmu-mir-7578, mmu-mir-7061, mmu-mir-5136, mmu-mir-7225, mmu-mir-1929, mmu-mir-6936, mmu-mir-294, mmu-mir-6911, mmu-mir-1906-1, mmu-mir-1839, mmu-mir-5132, mmu-mir-7227, mmu-mir-7069, mmu-mir-7042, mmu-mir-1960, mmu-mir-652, mmu-mir-1843a, mmu-mir-6958, mmu-mir-692-3,
mmu-mir-3062, mmu-mir-2861, mmu-mir-6961, mmu-mir-26a-1, mmu-mir-5100, mmu-mir-3067, mmu-mir-7682, mmu-mir-1967, mmu-mir-8092, mmu-mir-29c, mmu-mir-3095, mmu-mir-3474, mmu-mir-3154, mmu-mir-7082, mmu-mir-1938, mmu-mir-345, mmu-mir-7674, mmu-mir-718, mmu-mir-6956, mmu-mir-27a, mmu-mir-6933, mmu-mir-6966, mmu-mir-7065, mmu-mir-6909, mmu-mir-6236,
mmu-mir-7088, mmu-mir-188, mmu-mir-3098, mmu-mir-7002, mmu-mir-25, mmu-mir-1933, mmu-mir-8116, mmu-mir-6954, mmu-mir-19a, mmu-mir-290a, mmu-mir-7059, mmu-mir-27b, mmu-mir-8112, mmu-let-7g, mmu-mir-7654, mmu-mir-6896, mmu-mir-6964, mmu-mir-128-1, mmu-mir-709, mmu-mir-3057, mmu-mir-1927, mmu-mir-761, mmu-mir-9-2, mmu-mir-6922, mmu-mir-24-1,
mmu-mir-8098, mmu-mir-1970b, mmu-mir-7688, mmu-mir-5621, mmu-mir-6934, mmu-mir-7648, mmu-mir-5135, mmu-mir-148b, mmu-mir-142a, mmu-mir-468, mmu-mir-935, mmu-mir-8097, mmu-mir-503, mmu-mir-7062, mmu-mir-7012, mmu-mir-7051, mmu-mir-5615-1, mmu-mir-7687, mmu-mir-6950, mmu-mir-3064, mmu-mir-5616, mmu-mir-378a, mmu-mir-101b, mmu-mir-146b, mmu-mir-7081,
mmu-mir-3084-1, mmu-mir-6418, mmu-mir-7046, mmu-mir-6977, mmu-mir-3473a, mmu-mir-6997, mmu-mir-6984, mmu-mir-1936, mmu-mir-423, mmu-mir-6942, mmu-mir-6903, mmu-mir-7676-1, mmu-mir-7009, mmu-mir-5627, mmu-mir-8114, mmu-mir-6976, mmu-mir-429, mmu-mir-6990, mmu-mir-28a, mmu-mir-7667, mmu-mir-331, mmu-mir-12192, mmu-mir-7036a, mmu-mir-205, mmu-mir-12202,
mmu-mir-7657, mmu-mir-23a, mmu-mir-20a, mmu-mir-7022, mmu-mir-6971, mmu-mir-3618, mmu-mir-7231, mmu-mir-3087, mmu-mir-5125, mmu-mir-3060, mmu-mir-219c, mmu-mir-1907, mmu-mir-5709, mmu-mir-22, mmu-mir-30e, mmu-mir-7087, mmu-mir-615, mmu-mir-7032, mmu-mir-93, mmu-mir-7118, mmu-mir-762, mmu-mir-8105, mmu-mir-532, mmu-mir-218-1, mmu-mir-1964,
mmu-mir-1191b, mmu-mir-6546, mmu-mir-8094, mmu-mir-5619, mmu-mir-8103, mmu-mir-1291, mmu-mir-505, mmu-mir-6403, mmu-mir-6943, mmu-mir-15a, mmu-mir-101c, mmu-mir-1894, mmu-mir-1946b, mmu-mir-12187, mmu-mir-6999, mmu-mir-7672, mmu-mir-7060, mmu-mir-7232, mmu-mir-330, mmu-mir-3112, mmu-mir-1934, mmu-mir-6978, mmu-mir-5622, mmu-mir-7116, mmu-mir-6951,
mmu-mir-686, mmu-mir-5128, mmu-mir-6929, mmu-mir-5623, mmu-mir-7039, mmu-mir-546, mmu-mir-6374, mmu-mir-324, mmu-let-7f-2, mmu-mir-5615-2, mmu-mir-7091, mmu-mir-5101, mmu-mir-5131, mmu-mir-7026, mmu-mir-704, mmu-mir-7052, mmu-mir-7664, mmu-mir-6993, mmu-mir-367, mmu-mir-7659, mmu-mir-7073, mmu-mir-6371, mmu-mir-99b, mmu-mir-12188, mmu-mir-1192,
mmu-mir-8109, mmu-mir-23b, mmu-mir-1955, mmu-mir-7b, mmu-mir-12201, mmu-mir-185, mmu-mir-6900, mmu-mir-343, mmu-mir-193a, mmu-mir-7033, mmu-mir-7646, mmu-mir-7063, mmu-mir-107, mmu-mir-1983, mmu-mir-7079, mmu-mir-7027, mmu-mir-9718, mmu-mir-8096, mmu-mir-7090, mmu-mir-7670, mmu-mir-6931, mmu-mir-8102, mmu-mir-5113, mmu-mir-1958, mmu-mir-7018,
mmu-mir-744, mmu-mir-687, mmu-mir-6945, mmu-mir-362, mmu-mir-7650, mmu-mir-6919, mmu-mir-5710, mmu-mir-5122, mmu-mir-5103, mmu-mir-7049, mmu-mir-7034, mmu-mir-6973a, mmu-mir-7080, mmu-mir-199b, mmu-mir-143, mmu-mir-5123, mmu-mir-339, mmu-mir-6939, mmu-mir-3473e, mmu-mir-7649, mmu-mir-497b, mmu-mir-7057, mmu-mir-1970c, mmu-mir-1931, mmu-mir-103-1,
mmu-mir-7067, mmu-mir-6925, mmu-mir-7093, mmu-mir-7675, mmu-mir-9769, mmu-mir-3063, mmu-mir-6994, mmu-mir-721, mmu-mir-6769b, mmu-mir-26a-2, mmu-mir-7655, mmu-mir-7092, mmu-mir-6904, mmu-mir-701, mmu-mir-320, mmu-mir-30c-1, mmu-mir-291b, mmu-mir-1668, mmu-mir-1948, mmu-mir-692-2, mmu-mir-125b-2, mmu-mir-3092, mmu-mir-693, mmu-mir-6897, mmu-mir-8108,
mmu-mir-7676-2, mmu-mir-719, mmu-mir-92b, mmu-mir-26b, mmu-mir-6400, mmu-mir-7a-1, mmu-mir-598, mmu-let-7i, mmu-mir-3082, mmu-mir-3099, mmu-mir-677, mmu-mir-302b, mmu-mir-7077, mmu-mir-125a, mmu-mir-3089, mmu-mir-770, mmu-mir-697, mmu-mir-7089, mmu-mir-12191, mmu-mir-12185, mmu-mir-6908, mmu-mir-5120, mmu-mir-199a-2, mmu-mir-7651, mmu-mir-1950,
mmu-mir-5106, mmu-mir-361, mmu-mir-1b, mmu-mir-6967-1, mmu-mir-6399, mmu-mir-6962, mmu-mir-7008, mmu-mir-8107, mmu-mir-1966, mmu-mir-3535, mmu-mir-3572, mmu-mir-92a-1, mmu-mir-1898, mmu-mir-3066, mmu-mir-12194, mmu-mir-8101, mmu-let-7e, mmu-mir-200b, mmu-mir-3569, mmu-mir-335, mmu-mir-3075, mmu-mir-6516, mmu-mir-1249, mmu-mir-3068, mmu-mir-1951,
mmu-mir-5618, mmu-mir-5098, mmu-mir-3081, mmu-mir-7017, mmu-mir-425, mmu-mir-3101, mmu-mir-3077, mmu-mir-151, mmu-mir-7024, mmu-mir-5114, mmu-mir-301b, mmu-mir-707, mmu-mir-7084, mmu-mir-5625, mmu-mir-6992, mmu-mir-6948, mmu-mir-5133, mmu-mir-3091, mmu-mir-181b-1, mmu-mir-678, mmu-mir-125b-1, mmu-mir-6968, mmu-mir-688, mmu-mir-1893, mmu-mir-3103,
mmu-mir-130a, mmu-mir-7006, mmu-mir-3094, mmu-mir-351, mmu-mir-706, mmu-mir-292a, mmu-mir-5134, mmu-mir-302d, mmu-mir-1198, mmu-mir-3965, mmu-mir-6539, mmu-mir-98, mmu-mir-350, mmu-mir-7071, mmu-mir-7078, mmu-mir-5130, mmu-mir-6959, mmu-mir-7048, mmu-mir-7652, mmu-mir-5121, mmu-mir-6928, mmu-mir-6952, mmu-mir-7021, mmu-mir-664, mmu-mir-7237,
mmu-mir-6402, mmu-mir-6905, mmu-mir-293, mmu-mir-6912, mmu-mir-6975, mmu-mir-6979, mmu-mir-181a-1, mmu-mir-3473g, mmu-mir-302c, mmu-mir-6946, mmu-mir-24-2, mmu-mir-101a, mmu-mir-33, mmu-mir-1945, mmu-mir-760, mmu-mir-7240, mmu-mir-17, mmu-mir-6995, mmu-mir-7064, mmu-mir-103-2, mmu-mir-7025, mmu-mir-7085, mmu-mir-6916, mmu-mir-12197, mmu-mir-15b,
mmu-mir-671, mmu-mir-6920, mmu-mir-695, mmu-mir-7066, mmu-mir-6986, mmu-mir-6359, mmu-mir-702, mmu-mir-3058, mmu-mir-186, mmu-mir-6898, mmu-mir-6980, mmu-mir-3083b, mmu-mir-1904, mmu-mir-6913, mmu-mir-30d, mmu-mir-140, mmu-mir-6914, mmu-mir-6901, mmu-mir-7003, mmu-mir-295, mmu-mir-500, mmu-mir-6926, mmu-mir-1843b, mmu-mir-486a, mmu-mir-12193,
mmu-mir-1943, mmu-mir-7070, mmu-mir-8118, mmu-mir-6965, mmu-mir-5104b, mmu-mir-8106, mmu-mir-214, mmu-mir-705, mmu-mir-501, mmu-mir-325, mmu-mir-7031, mmu-mir-6907, mmu-mir-7036b, mmu-mir-12186, mmu-mir-7040, mmu-mir-574, mmu-mir-7015, mmu-mir-5046, mmu-mir-484, mmu-mir-7117, mmu-mir-16-1, mmu-mir-6407, mmu-mir-7001, mmu-mir-1949, mmu-mir-6960,
mmu-mir-7019, mmu-mir-7013, mmu-mir-455, mmu-mir-342, mmu-mir-344-2, mmu-mir-6988, mmu-mir-1981, mmu-mir-6970, mmu-mir-32, mmu-mir-6972, mmu-mir-7053, mmu-mir-1306, mmu-mir-6915, mmu-mir-5624, mmu-mir-7028, mmu-mir-6391, mmu-mir-698, mmu-mir-7038, mmu-mir-3076, mmu-mir-29b-2, mmu-mir-31, mmu-mir-7677, mmu-mir-872, mmu-mir-200a, mmu-mir-1953,
mmu-mir-7671, mmu-mir-1930, mmu-mir-7016, mmu-mir-6902, mmu-mir-7041, mmu-mir-106b, mmu-mir-1932, mmu-mir-877, mmu-mir-6541, mmu-mir-1947, mmu-mir-6345, mmu-mir-7658, mmu-mir-291a, mmu-mir-3086, mmu-mir-6392, mmu-mir-130b, mmu-mir-8093, mmu-mir-5620, mmu-mir-7662, mmu-mir-145a, mmu-mir-7219, mmu-mir-155, mmu-mir-6947, mmu-mir-301a, mmu-mir-21a
